# tRNA pseudouridine(13) synthase activity

Organism: Mus musculus
Source: Gene Ontology annotations
Aspect: molecular function
Evidence codes: IEA electronic annotation; ISO sequence orthology; ISS sequence or structural similarity

Catalysis of the reaction: uridine(13) in tRNA = pseudouridine(13) in tRNA.

Genes annotated directly (1):
- Pus7 (pseudouridylate synthase 7): enables, ISS; IEA; ISO

Identifier: GO:0160150
Parent terms: is a tRNA pseudouridine synthase activity
